# PMC7668098-pnas.2011884117.sd16.xlsx-Glu Conc Ch-down GREs Genes-Genename

Organism: Homo sapiens
Source: Enrichr library Rummagene signatures
Set type: gene sets mined from supplementary tables of open-access papers
Resource: https://rummagene.com/

Labelled down (124):
CDON, ST8SIA2, REEP3, UACA, DAB2, NEK10, ADGRG6, GATAD1, CTSC, DEPDC1B, NMRK1, ITGA11, PLAAT1, TM2D1, ADAMTS16, PLA2G4A, AKR1C3, DSC3, DIPK2B, AGBL1, FBXL13, ACTL6A, SETSIP, LAMA2, DSG2,
SPON2, CRYBG3, PLEKHA5, VSTM5, SLC25A24, BMP2K, STK10, B4GALNT4, ECT2, CCDC88B, COL24A1, OCIAD2, C1D, SLFN5, EFHC2, USE1, RXFP1, EYA1, AKR1C2, ST6GAL1, ROS1, VPS13B, HERC6, COX18, PTPRD,
RSRP1, PDE10A, SET, RWDD3, CFAP46, SNAI2, OLFM4, RNF213, MTHFD2L, EZH2, TNS1, BLM, FAM124B, ARSJ, LRRC28, ALPL, PIK3CD, GASK1B, CD109, PROM1, THUMPD2, KLHL41, ILDR2, TMEM243, KCNMB2,
DPH6, GABRA6, PKDCC, AVPR1A, AKR1C4, BEND5, WNT9A, CCDC170, PHLDB2, COL12A1, GNA14, EPHA3, ADAMTS12, HCLS1, ADRA1B, CHML, PLEKHG1, ETV4, RBM44, EPM2A, EVA1C, AKR1C1, SLC5A1, ODF2L, RGMA,
UTY, PHTF1, CPAP, SPPL2A, MASP1, SMPDL3A, RREB1, TTC6, ALOX15, PBX4, AKR1E2, CMTM8, CDKAL1, TBX15, PDE8A, COL11A1, TNC, SLC39A4, PPFIBP2, PRSS12, S1PR1, BBS10, METTL4, ITK

Study: PMC7668098
